Organism: Drosophila melanogaster
Source: FlyBase phenotype annotations (phenotypic class, or the anatomical structure affected)

Genes whose perturbation gives this phenotype (6):
- CycB (Cyclin B): CycB<S.hs> PMID:12699620
- dup (double parked): dup<unspecified> (maternal effect) PMID:12699620
- Mad1 (Mitotic arrest-deficient 1): Mad1<1> (larval stage) PMID:21511728
- fsl: fsl<1> PMID:12654903
- rod (rough deal): rod<Z3> (third instar larval stage) PMID:25616898; rod<Z3.GFP> (third instar larval stage) PMID:25616898
- ssp2 (short spindle 2): ssp2<Δ19> PMID:26668329; ssp2<ΔB> PMID:26668329

Phenotype: kinetochore
